GO term: regulation of chloride transport
Species: Macaca mulatta
Database: Gene Ontology annotations
Description: Any process that modulates the frequency, rate or extent of chloride transport.
Identifier: GO:2001225
Parent terms: is a regulation of monoatomic anion transport
Regulates: regulates chloride transport
Child terms with annotated genes: negative regulation of chloride transport (1)
Aspect: biological process
Evidence codes: IEA electronic annotation

Genes annotated directly (1):
- ATP8B1 (ATPase phospholipid transporting 8B1): involved in, IEA

Further genes annotated to more specific terms (1):
GABRE
